# positive regulation of intracellular protein transport

Organism: Danio rerio
Source: Gene Ontology annotations
Aspect: biological process
Evidence codes: ISS sequence or structural similarity

Any process that activates or increases the frequency, rate or extent of the directed movement of proteins within cells.

Genes annotated directly (2):
- oaz1a (ornithine decarboxylase antizyme 1a): involved in, ISS
- oaz1b (ornithine decarboxylase antizyme 1b): involved in, ISS

Identifier: GO:0090316
Parent terms: is a positive regulation of intracellular transport; is a regulation of intracellular protein transport; is a positive regulation of protein transport
Regulates: positively regulates intracellular protein transport
